deoxyribonuclease II activity
Mus musculus, Gene Ontology annotations

Catalysis of the endonucleolytic cleavage of DNA to nucleoside 3'-phosphates and 3'-phosphooligonucleotide end-products.

Identifier: GO:0004531
Parent terms: is a DNA endonuclease activity, producing 3'-phosphomonoesters
Aspect: molecular function
Evidence codes: IBA biological aspect of ancestor; IDA direct assay; IEA electronic annotation; ISO sequence orthology; ISS sequence or structural similarity

Genes annotated directly (2):
- Dnase2a (deoxyribonuclease II alpha): enables, IDA PMID:11375492; IEA; ISS; IBA; 1 more
- Dnase2b (deoxyribonuclease II beta): enables, IEA; IBA; ISO
